Organism: Mus musculus
Source: Alliance of Genome Resources disease annotations
Evidence codes: IEA electronic annotation

Associated genes (1):
- Pex19 (peroxisomal biogenesis factor 19): implicated via orthology, IEA based on PEX19 (Hsa), Pex19 (Dme)

Disease: peroxisome biogenesis disorder 12A
A Zellweger syndrome that has material basis in homozygous mutation in the PEX19 gene on chromosome 1q23.
Identifier: DOID:0080486
Synonyms: PBD12A; peroxisome biogenesis disorder 12A (Zellweger)
Parent terms: is a peroxisomal biogenesis disorder; is a Zellweger syndrome
